Organism: Homo sapiens
Source: TISSUES (Jensen lab), knowledge channel; confidence from 1 to 5
Aspect: BrendaTissueOBO

Genes annotated directly: confidence 4, UniProtKB-RC (411):
A1BG, AACS, ABCC11, ACACA, ACADSB, ACTG2, ACTR6, ACVR2A, ACYP1, ADAM11, ADK, AFG2B, AGR2, AHSG, AKR1D1, AMPH, ANKFY1, ANKRD17, APCDD1L, AQR, ARHGAP8, ARL2BP, ARL8A, ARMC10, ATG16L1,
ATP11B, ATP2C1, ATP6V1H, ATP8B2, ATXN3, AURKA, AZGP1, B3GALNT2, BACC1, BAG1, BECN1, BFSP1, BICDL1, BIN2, BIRC5, BRCA1, BRME1, BTC, BTN1A1, BTN3A3, C14orf93, C1orf115, CALCOCO2, CALML4, CANT1,
CARS2, CBR1, CCDC107, CCNG1, CCPG1, CD320, CDC42EP1, CDK5R1, CDK7, CDKN2C, CEL, CEP57, CHAD, CHEK2, CIP2A, CLCN7, CLDN7, CLEC3A, CLMN, CMC2, CMYA5, CNOT11, CNOT4, COA3, COG7,
COL9A1, COMMD4, COPS7A, COQ10A, COQ8A, COQ8B, CRISPLD2, CSN1S1, CSN2, CSN3, CTNNBL1, CTTN, CXCL16, CYB561, CYP2A6, CYP2C8, CYP2C9, CYP2U1, CYP4Z1, CYREN, CYTIP, DAZAP2, DBNL, DCT, DCTN5,
DDX19B, DEAF1, DEPTOR, DFFA, DIPK2B, DIXDC1, DLG4, DOC2A, DOK7, DONSON, DSEL, DUSP5, DYSF, E2F8, EDARADD, EEPD1, EIF4E2, EPN1, ERGIC3, ESCO1, ESF1, ESR1, ESR2, ESRP1, EXOC2,
EXOC7, EXOSC2, F2, F8WBD0_HUMAN, FABP3, FABP7, FASTKD1, FBH1, FBXW2, FERRY3, FGB, FGFR2, FGFR4, FGGY, FN3KRP, FOXA1, FOXR2, FUT7, FXYD3, GAL3ST4, GALNT6, GGA2, GGT6, GHDC, GLRX2,
GNAI2, GOLGA7, GPR157, GRPR, GSDMD, GSDME, GSTK1, HACL1, HCFC1, HCFC1R1, HDAC2, HHEX, HM13, HMGA1, HMMR, HP, HPN, HPX, HSPA9, IFT22, IL22RA2, ITIH5, ITPRID2, JARID2, KCNJ11,
KCTD17, KIF15, KLC2, KMT5B, KRT16, KRT19, LAMA5, LAMP1, LDAF1, LGR6, LIMS2, LIN7A, LMCD1, LRRC26, LSM14A, LTF, LY6E, MAGED2, MAGI3, MARVELD3, MAX, MCL1, MEOX1, MFGE8, MIMS2,
MLPH, MLST8, MMP19, MPP7, MRPL17, MRPL20, MRPL41, MTA1, MTA2, MTFMT, MTPAP, MUC15, MUCL1, MYO18A, NADSYN1, NAGPA, NAT10, NBPF10, NBPF12, NBPF15, NBPF9, NCAPD2, NEK2, NEK4, NEU3,
NEU4, NOD1, NOD2, NOP16, NPHP3, NR1H2, NR2F2, NRIP1, NRP1, NRP2, NUDT1, NUTF2, OASL, OAZ3, ORAI1, OSGIN1, OVOL2, PARM1, PARP10, PARP9, PARVA, PCBP2, PDLIM7, PDZRN4, PES1,
PGAP1, PGAP2, PGLYRP2, PHB1, PIGM, PIK3C2B, PIK3C2G, PIK3IP1, PKD2, PLAGL1, PLD3, PLEKHA8, PLPP6, PODNL1, POLL, POP5, PPP1R14C, PREX2, PRKAA1, PRKD2, PRL, PRR5, PRRC2C, PSME4, PTGES,
PTP4A2, PTPN6, PTPRR, PTPRU, PUS1, QARS, QRSL1, RAB27A, RAB34, RAB4B, RABEP2, RABEPK, RABGAP1, RBM22, RBMX, RCAN1, RCC1, RDH5, RNF128, RNF135, RNF20, RNF40, ROPN1B, RPL10, RPL30,
RPL7, RPP14, RPS19BP1, RPUSD4, RUVBL2, S1PR5, SCD, SCPEP1, SDC1, SDHC, SDR42E1, SEC62, SEPHS1, SEPTIN1, SERINC2, SERPINB5, SFXN1, SGK3, SGO1, SHC1, SHMT1, SIGMAR1, SIK3, SLAMF8, SLC16A11,
SLC24A5, SLC25A4, SLC35C1, SLC35E2B, SLC52A3, SLC61A1, SLC6A14, SLCO1B1, SMC5, SMPD4, SNAI1, SNTB2, SNX29, SORT1, SPDEF, SPHK1, SPIN2B, SPTSSB, SREK1, SRP68, ST6GALNAC2, STAP2, SUCLG2, SUCO, SUN1,
SVEP1, SYTL2, TBC1D10A, TBC1D16, TBC1D17, TBX6, TCTN1, TDO2, TFAP2C, THSD4, TIGD5, TIMM8B, TLE1, TMEM116, TMEM198, TMEM256, TMEM51, TMTC1, TPD52L2, TPRG1, TRADD, TRIM16, TSPAN17, TUBB6, TUBD1,
TUBG2, TXNRD1, UBOX5, UBR4, UBTD2, UCK1, UFM1, UGT2B15, USE1, USP46, USP51, UXT, VEGFA, VTN, WDR1, WDR59, WNT3A, WNT4, WNT7A, WNT7B, XYLB, ZBTB45, ZC3HC1, ZCCHC7, ZDHHC12,
ZFYVE1, ZNF146, ZNF394, ZNF467, ZNF485, ZNF574, ZNF668, ZNF696, ZNHIT3, ZNHIT6, ZSCAN32

Term: mammary gland
The specialized accessory gland of the skin of female mammals that secretes milk. In the human female, it is a compound tubuloalveolar gland composed of 15 to 25 lobes arranged radially about the nipple and separated by connective and adipose tissue, each lobe having its own excretory (lactiferous) duct opening on the nipple. The lobes are subdivided into lobules, with the alveolar ducts and alveoli being the secretory portion of the gland.
Identifier: BTO:0000817
Parent terms: part of breast
